SMAD4 19686287 CHIPCHIP HACAT HUMAN
Homo sapiens, ChEA3, literature ChIP-seq library

Content: genes bound by the factor in one published ChIP-seq study

Putative targets (371):
RYBP, MRPL15, PPP1R13L, RAP2B, CLCF1, CYP2E1, CALM3, PLS3, RPLP2, ETFA, URB2, FAM53B, ENAH, TMEM87B, CBR4, SERPINB7, HNRNPA2B1, H2AC17, EHBP1, NALCN, PTHLH, CCDC47, ZBTB35, UBC, ABCA5,
TJP2, DDX42, CCNL1, SLC4A11, ZNF148, CDC6, TMEFF1, ZNF410, TOMM40, STARD13, CD59, DIS3L, KANK1, ATP6V1E1, SKIL, LTBP2, UGT1A6, TINAGL1, CDC42BPA, KLF5, SLC16A1, H3-7, METTL2B, SGPL1, KDM5A,
IGFBP3, UGT1A10, THADA, MBNL1, TNIP1, SREBF1, F11R, ECT2, NAA38, SNAI2, TNC, EIF5, MAFK, ARHGEF10, DNTTIP1, GMNN, CBX3, RAD9A, DNAJB2, HCAR3, EDIL3, UGT1A1, ATAD2, ARL14, MDC1,
LYRM4, TP53BP2, WASH2P, B3GNT5, MMS19, TXNRD1, MRPS6, UGT1A5, NECTIN2, AVL9, PPP2R5A, KLF6, AFG3L1P, REC114, RTN4, ZNFX1, RAP2A, COQ4, IRF2BP2, NFATC3, TDRD3, RAB11FIP2, ARID3B, SACM1L, PMEPA1,
ZC3H13, PTPN21, ZNG1E, DEDD, ID1, POLR1G, PRR15, HCFC1R1, BAIAP2L1, TTF1, B3GLCT, PNPLA2, ARRDC1, KRT13, SIGIRR, MALAT1, TGIF1, MSH3, KRT14, TRUB2, ETS2, MRPS24, RPL27, SNRPE, ANXA4,
FUBP3, S100A10, HS3ST2, SSBP3, BTG2, FUT8, UGT1A9, PPP6R3, RAPGEF1, INSIG2, CDC42EP4, ENC1, GAD1, PLXNA2, TFDP2, MBNL2, RGS10, DENND4A, IVL, MRPL14, TAF5L, MAP3K7, SERPINE1, VDAC2, ZDHHC3,
MOAP1, ANXA1, TSPYL1, OLR1, COP1, PEX13, RAB38, RASAL2, BCAM, EIF4E, ATP5MC2, CLSTN1, NFX1, UPP1, SRI, PJA1, INPP5A, LAMB3, GNG12, MIOS, ARL4A, SAMD9, MICALL1, CAMKK1, SMAD7,
UGT1A4, TMEM45B, MAP7, SCN7A, ACTB, UGT1A7, ZC3H12A, TGM2, CASP1, LSM5, TIMM22, BBS9, RBMS1, LTBP3, TCP1, S100A2, UBTD1, SEC22B, CHD2, SERPINB2, RIOK1, PTGES, MYO6, SERF1A, NUDT21,
DSTN, PABPC3, SKIC3, NEK9, TUBGCP4, PCSK5, ID3, AGPS, MAP3K14, THBS1, CDKN1A, AFF4, MAPK8, H2BC3, AKR1C2, METTL2A, WDFY3, OGFOD1, NPTN, MYOF, TALDO1, LYPD1, LIMK2, ITGA2, STK17A,
WASH3P, FAR1, ZNG1A, ABHD2, FHIP2B, MNS1, KMT5B, PTGFRN, CYB5D1, NDRG1, RASA2, LIN7C, IVNS1ABP, KCNK1, GPRC5A, HNRNPR, FHL2, GGPS1, EDN1, FGD4, BNC1, ALCAM, GUSBP4, PTEN, SPAG9,
RPL3, ATXN1, TSPAN15, EFNA1, PGBD3, LAMC2, HOMER1, BTG1, TMEM63A, CHP1, TES, PTPRU, SFN, ACOT9, AP2B1, THRAP3, GRHL3, MEAK7, UACA, H2BC12, RPL22L1, BLCAP, LITAF, EEF1A1, FURIN,
H2AC18, CDC42EP3, BCAT1, ZNF207, H2BC21, SVIL, MMP10, NUTF2, IL1R1, MDFIC, RAB6A, YY1, SUSD1, ITGA4, KRT15, UGT1A8, TOR1AIP2, RNF5, NFE2L1, PICALM, ATP11A, FST, CLK2, TUBB, DST,
SIN3A, ANXA8L1, EXO1, ZFP91, ARHGEF37, NPIPA1, MIR31HG, DPM1, SMAD1, JMJD1C, GTF2H2, BLOC1S2, TRIM32, MT2A, CLPTM1, CD55, RBPJ, THOC6, DSC2, SCAF11, SNRPD3, SLC7A1, DSG2, ANXA2, GPR87,
WRAP53, ITGBL1, TOR1AIP1, TP53, IST1, GSS, PLCXD2, CD151, FANK1, UGT1A3, VPS13C, H2BC5, CYP27C1, EMP1, KRT17, MRPL18, SPRR1B, TMOD3, SYTL2, SUN1, MTMR11, DENND2B, PTPRK, SLC5A3, MOCS3,
PHLDA1, KIAA0753, SMOX, KRT19, F2RL1, AGPAT1, DHRS3, TBCE, MMGT1, STON2, CHD9, ADAMTS6, NCOR1, TSPAN4, MOB3B, TPD52, TAF1A, AAGAB, CERK, ABLIM1, KRT7
